negative regulation of sorocarp stalk cell differentiation
Dictyostelium discoideum, Gene Ontology annotations

Any process that stops, prevents, or reduces the frequency, rate or extent of sorocarp stalk cell differentiation. An example of this process is found in Dictyostelium discoideum.

Identifier: GO:0031286
Synonyms: down regulation of stalk cell differentiation; down-regulation of stalk cell differentiation; downregulation of stalk cell differentiation; negative regulation of stalk cell differentiation
Parent terms: is a regulation of sorocarp stalk cell differentiation; is a negative regulation of response to nutrient levels; is a negative regulation of cell differentiation; is a negative regulation of spore-bearing organ development
Regulates: negatively regulates sorocarp stalk cell differentiation
Aspect: biological process
Evidence codes: IGI genetic interaction; IMP mutant phenotype

Genes annotated directly (5):
- alxA (ALG-2 interacting protein X): acts upstream of or within, IMP PMID:15708561
- culB (cullin B): acts upstream of or within, IGI with pkaR PMID:12455979; IGI with pkaC PMID:12455979; IMP PMID:12455979
- psiA (PA14 domain-containing protein): involved in, IMP PMID:20500764
- warA (homeodomain containing protein): acts upstream of or within, IMP PMID:9486804
- yelA (initiation factor eIF-4 gamma middle domain-containing protein): acts upstream of or within, IMP PMID:28287245
